MP_ABNORMAL_VERTEBRAL_SPINOUS_PROCESS_MORPHOLOGY
Mus musculus, MSigDB 2026.2.Mm, Mammalian Phenotype Ontology

any structural anomaly of the dorsal projection of the vertebral arch that projects backward and downward from the junction of the laminae, and serves for the attachment of muscles and ligaments

Exact source: MP:0004601

Members (14):
Pip4k2b, Spry2, Grhl3, Cdx1, Lasp1, Bmp4, Rpl38, Col12a1, Hgs, Twsg1, Mdfi, Rarg, Bmp5, Pofut1
